Gene list: PMC5495571-elife-25217-fig1-data1.xlsx-up In AS Flow-Gene
Species: Homo sapiens
Database: Enrichr library Rummagene signatures
Study: PMC5495571
Set type: gene sets mined from supplementary tables of open-access papers
Resource: https://rummagene.com/

Labelled up (1542):
SNCAIP, TIMP3, ARL1, MLF1, VASH1, TNFRSF10B, DDB1, STX6, MRPS21, UFL1, SPOPL, BNIP3L, COMT, NOMO3, SEC14L1, UBA52, SLC30A1, UFM1, TSPYL5, ZNF728, POSTN, SLITRK4, FNBP1L, URB1, VEGFA,
AFAP1, FUNDC2, KLHL6, CCDC74B, GAB4, ALDH1A1, PDXK, BRWD3, RNF212, UBA6, ERCC1, KDM7A, GNA13, MTHFD1L, ZFP3, CLNS1A, RNF19A, COL27A1, AK3, GPX4, BTG3, HES1, RABEPK, SRSF9, NARF,
F2R, FABP5P3, LRRC59, SCYL1, TDP1, ALKBH5, GPR160, VOPP1, NINJ1, BEX4, TMEM74B, BCAR1, SMOX, CERS6, SLC30A9, TPT1, TBC1D16, SFXN4, PHETA2, RPL34, RNF169, RRBP1, GDF7, TSHZ1, RALGDS,
TNFRSF10A, POFUT2, SIRPA, ABHD14B, RPS6KA2, ATOSA, SRI, SPOCK1, CCNDBP1, TMEM101, SRSF3, CKAP4, YBX3, TIA1, VEGFC, MTMR4, STYK1, CALU, ENC1, CDK7, NTN4, LPAR2, PNMA2, DNMBP, HK1,
UNC5C, IMPDH2, CH25H, CTNNBIP1, GPI, AK4P3, NOTCH4, CYP26C1, JCAD, FBXO4, DRAP1, TMEM163, FJX1, PPP1R16B, KHNYN, DNAH14, DKC1, AAR2, CRABP2, RHOBTB1, UBE2E1, RASA2, GPR137B, HERC1, EDEM1,
H1-0, ALDOA, JUN, MKRN1, GBA2, MRPL21, CTSO, BACH1, RPL26L1, ACBD5, SLC16A3, ADGRF5, PAM, IL17D, ZBTB37, MRPL42, TMEM214, EIF3E, ASGR1, SLC25A15, MT1X, H4C1, UNC93B1, IPMK, P4HA3,
APEH, HK2, ETV4, RGS3, IFT43, P4HA1, UHMK1, GMFB, SAR1A, PDCD11, TTC21B, TANK, MZT1, RPL27, PRMT1, CD93, CLDN11, MAGED2, TMEM237, RASA3, FHL2, LRIG1, SURF4, NETO2, ZFP62,
ABL1, PTPN1, GSAP, MYO1D, RPL21, LAYN, UNC5B, RCN2, UIMC1, FLT4, UNG, SEMA6B, HMGB1, RFX8, MSANTD3, MAP3K13, TADA3, KCNMB4, RAI14, CCDC40, SLC25A37, MARCKS, SEC23A, CPD, OAT,
MEGF6, COG6, ZPR1, DPYSL4, LRRC75A, GCAT, RPL22, OAZ1, TLE6, TSPAN13, ADPRM, TCF4, EGFL7, KLF15, ELL2, SLC2A1, MLYCD, YPEL2, RUSF1, STARD3NL, ALDH7A1, RAB8B, AGPAT5, GRAPL, ZNF397,
AEBP1, FAM20C, RIMKLB, KCNJ2, SLC15A4, TNFRSF14, ATP5F1C, DCBLD1, FBL, NEK3, ZNF490, EVA1A, FGFR1OP2, RARS2, MDFI, PLXDC2, SYDE2, GALNT4, SNRPB, SND1, RPL5, DENND11, PKIG, RAP2C, BMP4,
MORF4L2, NUDCD1, ZNF557, ABCA6, PDE6B, ZNF48, SMIM26, MRPL15, NOX4, C2CD4B, NMRK1, RNF149, GDI2, FOXO1, RPS7, CXCL11, TMCC3, SPRY2, SUPT20H, CLPP, ITGB1, CDR2, TCAF2, PDLIM1, DAPK2,
NRP1, ANKRD1, PRNP, EPB41L3, CAMSAP1, GDF6, GJA5, CNTNAP3B, MEX3A, ARHGAP28, UAP1, MMRN1, EIF2S2, YIPF2, ZNF708, LACTB, RAB3B, NLGN4Y, MIER2, GID8, KDM5B, BET1, ISG20, FGD4, ANO7,
SMARCC1, INTS3, RGCC, TMOD3, NUS1, GALK2, PDE4B, EXOC6, CSNK2A1, GBGT1, ZNF136, CTNNAL1, SHF, SH3BGRL2, TNS3, SOX4, TSNAX, PCDH9, RNF8, CCN2, RBMX, MCC, RSF1, SLC25A14, SLC18B1,
SESTD1, PAPSS2, TGFBRAP1, H4C12, XRRA1, MRPL14, KANK1, NT5DC2, NSMCE1, OSTC, NOL4L, SEC13, PLD1, ELMOD2, PLGRKT, CTSC, ASNS, PPM1M, CADM4, MAGED1, KANK2, RPL26, RAB34, ID3, MGST2,
RHPN2P1, RHPN1, SLC16A5, SIX1, AXL, SLC35E1, LYSMD3, MED30, DDAH1, GPR180, CPA3, TMEM51, F2RL1, TSPAN6, CCDC80, DKK3, YIF1A, ECHDC2, FABP5, TMED7-TICAM2, TRIQK, TIPE1, CSGALNACT1, COLEC12, PKIA,
NMT2, CFAP54, H4C2, PFKP, RPL37, CBX1, CLEC1A, STYX, PRPS2, NCBP2L, AKR1A1, PDZD2, TMEM134, HDDC2, SNAP23, MED8, ETV5, SLC25A20, PTPDC1, LEPROTL1, GALNT6, MAN2A1, STX18, CHST1, AGPS,
ANGPT2, NSUN5P2, ENTREP1, CD36, LRCH2, MYCT1, RPL36A, EEIG2, HPSE, KARS1, PLEKHA8P1, YPEL5, OCIAD2, GPHRA, PTPRN2, CD151, AMOTL2, YIPF1, GNG12, TMEM263, HINT3, CARD19, MLIP, RPL24, AKT3,
SMAD6, PGAM4, CCT4, ULBP3, ST8SIA4, FOS, SOS2, TMEM268, AXIN2, CLDN7, RND3, PPP1R3B, ALPK3, CAVIN2, EIF2B2, SLC12A4, SF3B6, CCNJL, SLC1A1, SLC45A4, CCNG2, GLO1, RORA, FUT4, POLR3D,
RPS19BP1, CYTH2, SNRPE, RSL24D1, TSG101, PLOD2, TNFSF4, COL4A1, PTX3, LOX, DUSP6, FBXL4, KRCC1, ODF2, FGFR4, ERO1A, PLOD1, CHST7, GNL3, TYMP, DLL4, PLAU, ETV1, RPL37AP8, INSYN2B,
GSTM3, DCHS1, MFHAS1, RPLP0P6, GPR153, ARHGAP18, GFPT1, HMGA1, SHISA3, PTMA, FMNL2, CTNND1, RAN, HLTF, PTPRF, ARSJ, CALHM6, ARHGEF9, ACTG1, ZDHHC21, LY75-CD302, RPRD1A, IPO5, PRKRA, DDR1,
TCAF2C, TOP1MT, NIPSNAP2, TBC1D4, SLC4A7, H6PD, MYH9, GLCE, SRPX2, OXSR1, CRIM1, FKBP7, POMP, UQCRB, GAB2, CCDC50, METTL9, ST3GAL6, PFKL, ADGRG6, NCS1, LAMC1, GPHRB, PGK1, PPP1CA,
MPZL1, MRC2, NDRG1, PLEKHA8, CX3CL1, CCN1, ZNF146, ALDH6A1, TMEM65, TNPO3, ZHX2, KCNC4, URI1, FBLN5, OSBPL10, CPEB2, DNAAF9, EFEMP2, ZNF732, MERTK, CDH2, PFN2, PDK4, RAP1GAP2, USO1,
PET100, VPS26C, PHLDB3, CSRP1, FADS3, NINL, RCN3, ACE, FKBP10, TMEM230, ARID3A, PHKA2, MICOS10-NBL1, FIGNL1, SLC39A14, ZDBF2, GSDME, PFKFB3, IRS2, PRRC1, LYPD1, HAUS6, EIF3D, ETNK2, IL13RA1,
TNFRSF4, EMP2, CDKN1C, SNX33, ATP5MK, KIT, RFK, ZNF469, OSGIN2, TMEM64, SMAD7, ZNF726, RNASE4, PDE4D, PTER, GABBR2, HIC2, MTHFD2, ADSS1, BMS1, EIF2AK3, STAB1, APLN, ADIPOR1, KATNA1,
PLSCR1, TOMM20, ACTR6, AASS, CUL7, RBMX2, ZNF558, TXNIP, ENO1, CHD1L, LTBP1, FBLN7, CCT2, SPTY2D1, FBXO38, PARP16, DARS1, ADD3, RALA, PIGA, TBC1D8B, PCSK5, P3H1, CINP, VAPB,
CERS1, LTN1, PDK3, TPM1, ARFGEF3, CAMTA1, ACOX3, MICAL2, LARP1B, PAIP1, EIF4A2, CREM, CYP27A1, RGL3, TLE2, PDLIM2, CRYL1, DENND2B, YPEL3, RPL38, TNFAIP8, GPKOW, ATF4, IQGAP2, TMEM184A,
TRIM8, CDC42EP5, LDB1, LIMK1, HLX, RPL32, ZKSCAN2, H4C9, GBE1, CXCR4, PPIE, FAM216A, SDC2, ATAD1, SH3RF3, EIF4E3, MPHOSPH6, GNPAT, MLLT3, PJA1, KLHL3, GATAD1, TMTC4, SATB1, TFPI2,
ULBP1, TLL1, COPA, CITED2, ARHGDIB, HNMT, SLC44A5, SMIM3, BACE2, TSPYL2, RNF4, TCEAL7, NIFK, TRAF5, HIVEP1, EFNA5, ZNF24, SCMH1, SNRK, EIF4B, S1PR3, SUSD5, TMEM128, MRPL10, GHDC,
SRPRA, CHMP5, BTAF1, SDC3, ZNF117, H1-3, MRPL39, GPX1, MPP4, TMEM44, FAM162A, CIAO2B, INTS6L, TEAD2, ARFGAP3, TBL2, IDH2, RPS6, AIG1, NFATC2, SARAF, ADORA2A, AGL, SLC39A7, TEX30,
CBX3, PPARD, UBA2, RALGPS2, PRDX4, DKK1, LYPLAL1, RPL9, NAT14, NDFIP2, LEMD2, SPTBN2, ATXN7L3B, ZNF217, FLT1, LYPLA2, PTBP1, N4BP3, RILPL1, ARHGEF37, EXT1, HBEGF, BPGM, SRRM3, MMP11,
IPO7, FOXJ3, EFNA1, SEC61G, PMM2, H4C11, BLCAP, TMEM245, SFPQ, LRIF1, H4C16, NMB, RELT, COX7A2L, INPP5D, ARHGEF28, S100A16, AZIN1, PFKFB4, INHBA, PYCR1, VKORC1L1, SMO, XBP1, ZNF526,
SLC67A2, TGIF1, TRIB2, YOD1, GOLPH3, ACAA2, AKAP12, ANO6, ASB1, MSR1, P2RX4, INTS10, ZNF667, DAPK3, CD2AP, CHSY1, TOR1AIP2, MRPS31, MSANTD3-TMEFF1, RFX2, MEX3D, RAB3IP, ETFA, CERK, QSOX1,
EDN1, CCND2, DRAM2, LTB, ZMYM2, TOMM70, MAOA, CRTAP, TUBA1A, RPL23, APLP2, CTDSPL, NREP, CAP1, CCDC14, ACBD3, STK32B, PBXIP1, SULT1C4, TMEM71, MANF, UCK2, ERRFI1, FBLIM1, EIF2A,
PDE3A, TXNDC5, RPS25, ZBTB10, RPL3, PHKA1, POLR1E, KLHL23, FNDC3B, MTX3, PGAP4, SYTL2, CTSK, NHSL1, PHF10, ACER2, TPTEP2-CSNK1E, MAP4K4, ITGBL1, COPB1, NCBP2, ZNF716, KHDRBS1, TMED7, NDUFAF2,
IKBIP, DGUOK, MPST, ZNF595, INSIG2, RPS8, CCDC149, PACSIN3, CDC5L, NAALADL1, MMP1, NSUN5, MOV10L1, TUSC3, PELI1, CCSER1, EFNB2, ARL5B, PDGFB, WASF3, CDC42EP3, RHOJ, OPN3, NME4, TFG,
CSRNP1, SINHCAF, VPS72, GNG11, BZW2, RANBP17, RPS4X, ACADS, FYN, RHPN2, LIPG, SLC30A7, RPLP0, TMEM87B, LRATD2, SRPX, SPRED1, SLC46A3, BET1L, NOG, CYRIA, SLC38A1, GNS, CRELD1, NALCN,
MAML3, DOCK9, THBS1, USP31, AKT1, MZT2B, MLXIP, APBA2, RPL18A, VDAC1, TVP23C, CREB3L2, RPGRIP1L, CBFB, ABHD17C, IL1RAP, MEX3C, NRN1, RPS20, RGS20, ADGRL4, NRIP3, CFDP1, P4HA2, PPARG,
CREG1, XTBD1, CPXM1, ZDHHC23, CCL15, SLC2A3, ATP5MC2, TPBG, SMS, SELENOS, FANK1, NRARP, H4C6, CTTN, DYNLL1, GDF15, NOMO2, TMEM98, RPS14, LEPR, MOGS, NBAS, BEX3, CSNK2A3, MAFK,
ADAM9, ATRN, PDE2A, ACKR3, NAMPT, RELB, ABCA5, RMND1, UBE2R2, TSPAN12, ZSWIM4, DPCD, CDCA7L, CD55, SUZ12, SIVA1, RPL11, EIF6, RPL7A, H4C4, CCNI, SLC50A1, IGFBP3, MEX3B, EBNA1BP2,
MAGEH1, GPIHBP1, RAB17, JUNB, GEMIN8, BNIP3, BMP2, RNF152, PPP2R2D, MTUS1, SLC2A14, LIMS1, SMARCAD1, MKRN4P, RPL35A, LMAN1, CPNE5, ZSCAN12, IER3IP1, ATRAID, MSMP, CDC50A, WDR27, KRT18, GADD45B,
PJA2, FCHSD1, RNF144B, CTHRC1, CHST15, FAM117B, CNN2, CMTR2, RPL12, GALNT7, AJUBA, RPS23, ZC3H7B, SAT1, SLC35F2, SRP54, GTF2H2C, FZD6, ANKRD50, EPB41, CXCL1, ST6GALNAC6, ITGA5, NLGN4X, VDAC2,
HCLS1, SLC6A8, IER3, SAMD8, PERP, PM20D2, TMEM132A, GIMAP4, PAWR, SACK1G, SYNGR1, PDE7B, ZNF22, B4GALT2, ANTXR2, VWA1, PLS3, BASP1, FRMD5, TM2D1, SFXN1, ARHGEF25, ZSWIM3, CCT8, DACH1,
MOAP1, IGFBP1, PCSK4, GJA1, NAV1, SOCS3, CABLES1, FANCF, ARHGAP24, DIXDC1, MTMR14, ATP6V1G1, ITGB3, MYO1B, PLIN2, MCEE, RPL7, TNFRSF10C, FKBP1C, SIPA1L2, RPS27, HIC1, PYCARD, ELP2, SLC7A2,
FLNB, ENO2, SLC39A8, TMEFF1, EVC2, VPS25, NGRN, POFUT4, PPP1R26, FILIP1, GFER, ARMCX2, ZC3HAV1L, TMEM45A, P3H4, PDLIM3, ARF4, VGLL3, AFMID, MYL12A, LAMA2, IRF2BP2, ULBP2, RPL17, POC1B-GALNT4,
OSBP, FKBP1A, MOSPD1, ELMO3, TRIM13, LAMB1, TRIB1, FBXO28, TWSG1, CCNB1IP1, H4C13, HHEX, EIF4H, SLC43A3, SLC16A6, RPS17, MGP, FAM114A1, TRO, ZBTB18, KLHL20, AK1, GTF2H2C_2, SLC6A6, ARVCF,
CD200, ADGRA3, KPNB1, PCNX2, SEC31A, RPL37A, STAP2, TSPAN15, SMARCA1, PGF, ITGA2, CPT2, KDM4B, UGCG, UBE2D2, ATOH8, BOK, CNTNAP3C, INHBB, GPX7, NBL1, PRDX6, LDHA, UQCRHL, LETMD1,
SULT1C3, USP46, ZBTB33, IMPACT, SNRPD2, MTMR12, KHDRBS3, PLEKHO1, GIMAP8, HYI, PLEKHA5, ST3GAL4, ITGAV, DEGS1, PTK7, ZSWIM6, SCAMP1, MYO10, IL11RA, TRMT112, INSR, TNPO1, OSTF1, NFE2L3, P3H3,
OGFRL1, ABCA8, NPEPL1, RGS10, MAGI1, ARHGEF10, PAICS, L3MBTL3, MCTS1, GALNT15, CTSZ, APOC1, KCNE3, SH3YL1, HSPD1, ANG, CCL23, NECTIN3, IVNS1ABP, GOLGA5, RPL15, TNFRSF10D, LNX2, CASP9, PALMD,
MAP3K3, RPL4, CXCL3, TFPI, SHC2, SNCA, TPM2, HMGN1, MYO1E, SECISBP2L, AP1B1, SPHK1, PGM1, RAC3, SRSF7, GAB1, GPX8, HTR1B, GRSF1, CLMN, COMMD6, PTBP3, CUL4B, ZNF292, STX12,
TMED2, IMPA1, CNTNAP3, SMG6, TIFA, MYO19, ZNF718, NUAK1, ZNF704, CCDC85C, COL4A2, CSNK1E, RPL10A, CAPZB, EGLN1, GRAP, NRIP1, TGFB1, HHIP, TMEM243, ITPKC, DGLUCY, ZNF395, RPS3, CD82,
STC2, DCTD, GMFG, TRA2A, SERPINE1, SMTN, IMP3, NRAS, SHISA2, ZNF532, TNFRSF12A, ABCA4, PDE8A, WASF2, FAM13A, LYSET, CCDC71, SSR2, NXPH3, RLF, ARHGAP29, CCNY, H4C3, ERLEC1, NUP58,
WDR1, PAQR7, MZT2A, ROR1, MACIR, SLC43A1, TMED3, IL33, ESM1, LONRF3, MRAP2, GRAMD1C, MRPL23, PGM3, ZNF267, CACHD1, BHLHE40, GOLGA2, JUP, MEIS1, ARRDC2, TPT1P8, FERMT2, NPR2, YIPF5,
EFNA4, HEMK1, GLIPR1, SPAG4, TRAF4, KLHDC8B, FGGY, IKBKE, PCNP, SNX9, NPM3, GAN, SLC39A13, DHX40, EGLN3, GCN1, CLINT1, MAFF, PURB, EEF1B2, ERI1, USE1, PDK1, MAT2B, SPOCD1,
LRRC32, MECOM, MYL12B, ERGIC1, SEC22B, JMJD6, H4C5, NOMO1, IGFBP7, YIPF3, ARPC3, TMEM158, H4C15, GPC2, MAPK13, H4C8, NIPSNAP1, DAD1, LY75, TVP23C-CDRT4, SIX4, SAMTOR, TRIM27, PATZ1, PPM1K,
ACSL4, TMEM165, RAB33B, RASSF2, SNAI1, DNAAF2, MIPOL1, LXN, EIF4EBP1, ATP7A, RGP1, PHLDB2, PREP, HSPA13, MDK, KRT7, ZNF90, PRXL2A, RPL36, RNF144A, PDIA5, CAVIN4, PGM2L1, EIF5A2, ZDHHC9,
SCCPDH, CXCL2, TNFRSF21, HDAC2, RHOB, PHC2, ARSG, PXDC1, EPHX4, ALDH18A1, MTF2, DHX32, EIF4G2, RASD1, ARRDC3, ZBTB42, ANKRD37, MYH10, GRK5, LYPLA1, LPCAT2, RXYLT1, SLC22A23, TPI1, TCEA2,
NDUFA10, NPM1, KIAA2013, KDELR2, FAM43A, PPFIA4, SEMA3G, TMEM181, COPG1, BCL7A, STX11, RAB38, LRCH1, EIF3M, BCL10, AMZ2, LZTS3, ALDOC, MEGF9, SELENOW, MYO6, PROB1, SUPT3H, SEC24A, ZBTB34,
FAM78A, ZNF275, DNAJA2, RPS27L, LIMCH1, RPS9, SERP1, FAM107B, HIPK1, SLC39A6, RASSF4, CCT7, MED9, MTX2, NEK10, UQCRH, HDHD2, MMADHC, ARL5A, CCDC74A, PGAM1, FZD8, RARS1, EFEMP1, TAF7,
SLC25A36, PDIA6, XPNPEP1, DPYD, NAT9, CNN3, SENP7, ZFP64, PNP, TP53I11, DIS3, AK4, PPP2R3A, PPP2R5A, NFIB, GALNT10, RPL29, MMD, GTF2H2, DDX50, ENG, NDUFB4, TTC3, ZDHHC4, SWI5,
PIK3R1, OCLN, MXI1, DEPP1, SEC24D, CFAP251, RGL1, CCNG1, PYGL, COL1A2, SLC2A10, FGFRL1, MINDY3, POLI, PTGIS, ATP6V1A, TGFB1I1, SLC17A9, GRPEL2, HSPA5, ANTXR1, SDCBP2, MAP2K1, CTSB, CXADR,
SMYD2, ZCCHC7, GRB10, PIM3, STC1, CNOT2, H4C14, WWTR1, ITGB5, EBF4, CASD1, NEK6, DTX3, PLSCR4, RNF41, CAMK2N1, ANGPTL4, VLDLR, LITAF, RNF19B, PTOV1, MT2A, DIAPH2, SLC7A7, CCNA1,
SORD, PREX2, KIAA0040, TMEM216, HYOU1, TVP23B, RPL39, ADM, CCDC71L, SLC37A3, NFATC4, DNAJC6, FBXO32, TMEM39A, MARVELD2, DNAJB6, MFGE8
